Organism: Homo sapiens
Source: ChEA3 tissue library, cervix
Content: genes co-expressed with the factor in samples of this tissue

Co-expressed genes (300):
TPTE2P2, TMEM191C, IRAK3, FRRS1L, LRRC74BNL, NCKAP1L, CYP17A1, FAM153B, SCN7A, MPEG1, ZNF701, SIGLEC10, ZNF626, ICA1, SPECC1L-ADORA2A, LAP3, APOBEC3G, RRN3P1, ELMO1, FRMPD3, CATSPERB, GTF2IP7, ADAP2, TMEM258, LILRB5,
PDXDC2P, ZNF596, CATIP, SMIM26, CHST6, PIGBOS1, CHMP4A, P2RX7, MEF2C, MAGI2, RP11-260N14.1, RNASE2, QTMAN, PKD2L2, NMNAT1, ANXA4, FAM161B, TSPAN10, ZNF19, CHN2, LILRA2, UBE2L5, ZNF345, SHISAL2A, ADCY2,
CFAP92, C15orf61, AC093642.5, BAZ2B, SMIM31, FAM74A4, HSD17B13, ZNF585A, TZMP1, RP11-52B19.10, TRAF3IP3, PLBD1, TLR2, F13A1, C7, ZNF267, CLVS1, DNAJB13, TRAC, PTPRVP, LAT, PLEKHO1, TIAM2, CAPN5, CCDC146,
SRARP, GPN2, ZNF969P, LILRB1, GABARAP, ITGAL, TAC4, LASP1NB, ENTPD1, LMNTD1, CD38, GPR65, AMY1A, AFF3, ZNF583, FLT1, CCDC162P, RASGRP3, SASH3, PPP2R2D, ASRGL1, NBDY, TTC7B, FLVCR2, ARHGEF15,
MED4, TMEM144, MACROD2, GIMAP8, CCDC32, HOATZ, SLC8A1, IFNG, CWC15, CCDC74A, ZNF470, CROCCP3, DPH3, COX16, CYP4F8, NICN1, NSUN3, EAF1, VENTX, ZNF708, ZNF536, ACYP2, SNAP23, ZNF383, RRN3P2,
ZC3H10, ARHGEF38, SNX20, PAIP2, ZEB2, LLPH, APBB1IP, ADIPOQ, C3orf86P, ZNF208, GVINP1, C10orf143, PECAM1, SUGT1, FABP5, TSGA13, HSD17B2, Z97634.3, ATP1A2, DISP2, RP11-203F10.6, ZNF605, CDH6, ACSL6, KLHL6,
GLB1L3, ANKRD62, ZNF788P, ZNF611, SPN, DNAAF1, DIPK2B, GJA9, ZNF665, DNAAF4, ZSCAN5A, FAM107A, TMSB4XP4, MAN1C1, HAVCR2, ZKSCAN7, IL21R, KLK11, ANKRD44, SP140, MGAM, TPST2, TIRAP, PLEKHM3, NSUN6,
COQ10A, AAMDC, HLA-L, ZNF382, TMPRSS11BNL, CD48, HLA-F, BEAN1, ZNF793, TPRG1, TIE1, WNT2B, AC010980.2, CR848007.2, CALHM6, TRPV2, PRPF18, C16orf95, ADH1B, CTC-539A10.7, RP1-274L7.4, DCDC1, PRR34, ADAMTS7P4, MYO9A,
RASSF2, DUSP19, NINJ2, FPGT-TNNI3K, FGGY, FRG1HP, IFNAR2, GHRL, NHSL2, RP11-497H16.7, CR1, CDC42EP3, CASP1, XKR5, KCNN3, ZNF490, RP11-6L6.2, PROM1, LYVE1, FAM182B, ZNF765, PLD5, MISFA, HRH2, GEMIN6,
RP11-295P9.13, GRIN2B, ANKRD36BP1, VMA12, RP11-809N15.3, KCP, DISC1, FPR3, ZNF774, CXCL14, RPL23AP53, PTCHD1, FCGR1A, HAPSTR1, SLC25A51, RP11-212P7.1, A1BG, CAMK2A, NCF2, ARSD, FUT4, AKTIP, GRIP2, RPS18P12, BLNK,
LYZ, MRLN, RP11-108M9.5, RHEX, DIS3L2, CD163, MED6, SYT13, ACKR2, POLR1H, LIMS3, CHFR, ZNF529, ADCY10P1, DDX25, PTPRE, RPS18P9, ZNF599, RPS3AP49, RP1-283E3.4, LILRB4, P2RX4, EPC1, CACNB4, CUBN,
DPYD, LILRA1, FCGR2C, RP11-211G3.2, TPTE2P6, RASGRP1, SCAND2P, OLFM4, TMEM231, METTL21EP, F2RL3, RPL23AP87, SLC9A9, APOBEC3D, TMEM35B, TNR, ZNF876P, MT1A, RP11-368J21.3, LRRC49, RP11-214K3.25, CLEC4E, SCAPER, IMPG2, TFEC

Transcription factor: ZNF385C (zinc finger protein 385C)
